microRNA family: miR-744-5p
Species: Mus musculus
Database: TargetScan Mouse
Method: predicted from conserved seed matches in 3' UTRs; 8mer sites are usually the strongest, then 7mer-m8 and 7mer-A1

Predicted targets whose best site is 7mer-m8 (37):
- 1700067K01Rik (RIKEN cDNA 1700067K01 gene)
- A530084C06Rik
- Actrt3 (actin related protein T3)
- Arc (activity regulated cytoskeletal-associated protein)
- Arhgap4 (Rho GTPase activating protein 4)
- Atp5f1b (ATP synthase F1 subunit beta)
- Cfap65 (cilia and flagella associated protein 65)
- Csmd2 (CUB and Sushi multiple domains 2)
- Cyth2 (cytohesin 2)
- Doc2b (double C2, beta)
- Epn3 (epsin 3)
- Eva1b (eva-1 homolog B)
- Fhl3 (four and a half LIM domains 3)
- Gm10300 (predicted gene 10300)
- Gm10676 (predicted gene 10676)
- Gm11444 (predicted gene 11444)
- Hes3 (hes family bHLH transcription factor 3)
- Junb (jun B proto-oncogene, AP-1 transcription factor subunit)
- Lrp3 (low density lipoprotein receptor-related protein 3)
- Myh14 (myosin, heavy polypeptide 14)
- Nfix (nuclear factor I/X)
- Nrgn (neurogranin)
- Phb2 (prohibitin 2)
- Phldb3 (pleckstrin homology like domain, family B, member 3)
- Ppfia3 (protein tyrosine phosphatase, receptor type, f polypeptide (PTPRF), interacting protein (liprin), alpha 3)
- Rd3 (retinal degeneration 3)
- Rnf26 (ring finger protein 26)
- Sbf1 (SET binding factor 1)
- Scrt1 (scratch family zinc finger 1)
- Slc9a3 (solute carrier family 9 (sodium/hydrogen exchanger), member 3)
- Sox12 (SRY (sex determining region Y)-box 12)
- Spidr (scaffolding protein involved in DNA repair)
- Tgfb1 (transforming growth factor, beta 1)
- Tmem167b (transmembrane protein 167B)
- Vgf (VGF nerve growth factor inducible)
- Vps33a (VPS33A CORVET/HOPS core subunit)
- Vps37d (vacuolar protein sorting 37D)

Predicted targets whose best site is 8mer (13):
Akt1 Sptbn4 Sh3bgrl3 Rara Plcxd1 Rab14 Mmp24 Pax2 Hoxc10 Camk2n2 Rfx1 Unc5a Zfp385a
